# GOBP_DEOXYRIBONUCLEOTIDE_METABOLIC_PROCESS

Organism: Homo sapiens
Source: MSigDB 2026.2.Hs, GO biological process

deoxyribonucleotide metabolic process

Members (7):
DERA, RRM2, RRM2B, NT5C, RRM1, SAMHD1, NT5M

Exact source: GO:0009262
